bubble DNA binding
Canis lupus familiaris, Gene Ontology annotations

Binding to DNA segment that contains a bubble. A bubble occurs when DNA contains a region of unpaired, single-stranded DNA flanked on both sides by regions of paired, double-stranded DNA.

Identifier: GO:0000405
Parent terms: is a DNA secondary structure binding
Aspect: molecular function
Evidence codes: IEA electronic annotation; ISS sequence or structural similarity

Genes annotated directly (1):
- HMGB1 (high mobility group box 1): enables, ISS

Genes annotated directly: enables, IEA (5):
- ABL1 (ABL proto-oncogene 1, non-receptor tyrosine kinase)
- BLM (BLM RecQ like helicase)
- NEIL3 (nei like DNA glycosylase 3)
- RECQL4 (RecQ like helicase 4)
- WRN (WRN RecQ like helicase)
